transcription factor TFIIH holo complex
Saccharomyces cerevisiae S288C, Gene Ontology annotations

A complex that is capable of kinase activity directed towards the C-terminal Domain (CTD) of the largest subunit of RNA polymerase II and is essential for initiation at RNA polymerase II promoters in vitro. It is composed of the core TFIIH complex and the TFIIK complex.

Identifier: GO:0005675
Synonyms: cyclin-dependent protein kinase activating kinase holoenzyme complex; holo TFIIH complex
Parent terms: is a nuclear cyclin-dependent protein kinase holoenzyme complex; is a carboxy-terminal domain protein kinase complex; is a RNA polymerase II transcription regulator complex; part of RNA polymerase II, holoenzyme
Child terms with annotated genes: core TFIIH complex portion of holo TFIIH complex (1); transcription factor TFIIK complex (3)
Aspect: cellular component
Evidence codes: IBA biological aspect of ancestor; IDA direct assay; IEA electronic annotation; IPI physical interaction

Genes annotated directly (11):
- TFB1 (TFIIH/NER complex subunit TFB1): part of, IDA PMID:19818408; IPI PMID:26340423; IDA PMID:27381459; IBA
- TFB4 (TFIIH/NER complex subunit TFB4): part of, IDA PMID:19818408; IPI PMID:26340423; IDA PMID:27381459; IBA
- TFB2 (TFIIH/NER complex subunit TFB2): part of, IDA PMID:19818408; IPI PMID:26340423; IDA PMID:27381459; IBA
- KIN28 (TFIIH complex serine/threonine-protein kinase subunit KIN28): part of, IDA PMID:19818408; IPI PMID:26340423; IDA PMID:27381459; IEA
- TFB6 (TFIIH complex subunit TFB6): part of, IDA PMID:22411836; IPI PMID:26340423; IDA PMID:27381459; IBA
- SSL1 (TFIIH/NER complex subunit SSL1): part of, IDA PMID:19818408; IPI PMID:26340423; IDA PMID:27381459
- SSL2 (TFIIH/NER complex ATPase/helicase subunit SSL2): part of, IDA PMID:19818408; IPI PMID:26340423; IDA PMID:27381459; IBA
- CCL1 (TFIIH complex kinase subunit CCL1): part of, IDA PMID:19818408; IPI PMID:26340423
- TFB5 (TFIIH complex subunit TFB5): part of, IDA PMID:15220919; IPI PMID:26340423; IDA PMID:27381459; IBA
- TFB3 (TFIIH/NER complex subunit TFB3): part of, IDA PMID:19818408; IPI PMID:26340423; IDA PMID:27381459; IEA; 1 more
- RAD3 (TFIIH/NER complex ATP-dependent 5'-3' DNA helicase subunit RAD3): part of, IDA PMID:19818408; IPI PMID:26340423; IDA PMID:27381459
